Organism: Macaca mulatta
Source: Gene Ontology annotations
Aspect: biological process
Evidence codes: IEA electronic annotation

Genes annotated directly (1):
- PI3 (peptidase inhibitor 3): involved in, IEA

GO term: copulation
The act of sexual union between male and female, involving the transfer of sperm.
Identifier: GO:0007620
Parent terms: is a mating behavior
